Organism: Mus musculus
Source: Enrichr library MGI Mammalian Phenotype Level 4 2024
Set type: genes associated with a phenotype
Resource: http://www.informatics.jax.org/

Genes (11):
- Ibsp (integrin binding sialoprotein)
- Lrp6 (low density lipoprotein receptor-related protein 6)
- Sik3 (SIK family kinase 3)
- Fgf18 (fibroblast growth factor 18)
- Thra (thyroid hormone receptor alpha)
- Fgfrl1 (fibroblast growth factor receptor-like 1)
- Alkbh1 (alkB homolog 1, histone H2A dioxygenase)
- Fgfr2 (fibroblast growth factor receptor 2)
- Dlx5 (distal-less homeobox 5)
- Kat6b (K(lysine) acetyltransferase 6B)
- Foxn3 (forkhead box N3)

Set: Delayed Cranial Suture Closure MP:0010743
